GAAGCUC
Homo sapiens, miEAA, miRBase Seed family mature

microRNAs (2):
hsa-miR-3928-5p, hsa-miR-6806-3p
